Set: cilium assembly
Species: Danio rerio
Database: FishEnrichr library Phenotype GeneRIF Predicted zscore
Set type: genes predicted for the term from their co-expression with genes already linked to it

Genes (101):
- ruvbl1 (RuvB-like AAA ATPase 1)
- ctnnb2 (catenin, beta 2)
- esco2 (establishment of sister chromatid cohesion N-acetyltransferase 2)
- slc2a10 (solute carrier family 2 member 10)
- daw1 (dynein assembly factor with WD repeats 1)
- gsdf (gonadal somatic cell derived factor)
- ncaph (non-SMC condensin I complex, subunit H)
- sycp1 (synaptonemal complex protein 1)
- cetn4 (centrin 4)
- snu13b (SNU13 homolog, small nuclear ribonucleoprotein b (U4/U6.U5))
- odad3 (outer dynein arm docking complex subunit 3)
- dnaaf4 (dynein axonemal assembly factor 4)
- cdt1 (chromatin licensing and DNA replication factor 1)
- elavl2 (ELAV like RNA binding protein 2)
- ofd1 (OFD1 centriole and centriolar satellite protein)
- brca2 (BRCA2 DNA repair associated)
- bmb (brambleberry)
- tnpo2a (transportin 2a)
- ctcf (CCCTC-binding factor (zinc finger protein))
- unga (uracil DNA glycosylase a)
- rbmx (RNA binding motif protein X-linked)
- aggf1 (angiogenic factor with G-patch and FHA domains 1)
- ctnna1 (catenin alpha 1)
- drc4 (dynein regulatory complex subunit 4)
- sass6 (SAS-6 centriolar assembly protein)
- foxj1a (forkhead box J1a)
- hdac1 (histone deacetylase 1)
- hmmr (hyaluronan mediated motility receptor)
- cep290 (centrosomal protein 290)
- cdc6 (cell division cycle 6 homolog (S. cerevisiae))
- cep72 (centrosomal protein 72)
- fbl (fibrillarin rRNA 2'-O-methyltransferase)
- rarab (retinoic acid receptor, alpha b)
- vangl2 (VANGL planar cell polarity protein 2)
- cnot8 (CCR4-NOT transcription complex, subunit 8)
- pwp2h (PWP2 small subunit processome component)
- pou5f3 (POU domain, class 5, transcription factor 3)
- cfap298 (cilia and flagella associated protein 298)
- acvr2ba (activin A receptor type 2Ba)
- ttll3 (tubulin tyrosine ligase-like family, member 3)
- prim1 (DNA primase subunit 1)
- nusap1 (nucleolar and spindle associated protein 1)
- plk1 (polo-like kinase 1 (Drosophila))
- med24 (mediator complex subunit 24)
- ift56 (intraflagellar transport 56)
- caprin2 (caprin family member 2)
- ahi1 (Abelson helper integration site 1)
- oc90 (otoconin 90)
- cdc25b (cell division cycle 25B)
- gdf3 (growth differentiation factor 3)
- pak4 (p21 protein (Cdc42/Rac)-activated kinase 4)
- mtrex (Mtr4 exosome RNA helicase)
- aspm (assembly factor for spindle microtubules)
- smarca4a (SWI/SNF related BAF chromatin remodeling complex subunit ATPase 4a)
- dvl2 (dishevelled segment polarity protein 2)
- epb41l5 (erythrocyte membrane protein band 4.1 like 5)
- dmrt1 (doublesex and mab-3 related transcription factor 1)
- pgr (progesterone receptor)
- hells (helicase, lymphoid specific)
- chd7 (chromodomain helicase DNA binding protein 7)
- ezh2 (enhancer of zeste 2 polycomb repressive complex 2 subunit)
- prmt6 (protein arginine methyltransferase 6)
- kif17 (kinesin family member 17)
- ddx39ab (DExD-box helicase 39Ab)
- tjp3 (tight junction protein 3)
- rrm2 (ribonucleotide reductase M2 polypeptide)
- cfap53 (cilia and flagella associated protein 53)
- lnx2b (ligand of numb-protein X 2b)
- dtl (denticleless E3 ubiquitin protein ligase adapter)
- hcfc1a (host cell factor C1a)
- cyp11a1.1 (cytochrome P450 family 11 subfamily A member 1, tandem duplicate 1)
- eftud2 (elongation factor Tu GTP binding domain containing 2)
- cdk2 (cyclin dependent kinase 2)
- nucleolin (nucleolin multifunctional protein)
- rac1a (Rac family small GTPase 1a)
- piwil1 (piwi-like RNA-mediated gene silencing 1)
- uhrf1 (ubiquitin-like with PHD and ring finger domains 1)
- nanog (nanog homeobox)
- ssrp1a (structure specific recognition protein 1a)
- ncln (nicalin)
- cdc14aa (cell division cycle 14Aa)
- irag2 (inositol 1,4,5-triphosphate receptor associated 2)
- ruvbl2 (RuvB-like AAA ATPase 2)
- tmem67 (transmembrane protein 67)
- smad5 (SMAD family member 5)
- ctbp1 (C-terminal binding protein 1)
- racgap1 (Rac GTPase activating protein 1)
- ncapd2 (non-SMC condensin I complex, subunit D2)
- aldh1a2 (aldehyde dehydrogenase 1 family, member A2)
- stk36 (serine/threonine kinase 36 (fused homolog, Drosophila))
- top2a (DNA topoisomerase II alpha)
- cdkl1 (cyclin dependent kinase like 1 (CDC2 related kinase))
- aurka (aurora kinase A)
- ror2 (receptor tyrosine kinase-like orphan receptor 2)
- sall4 (spalt-like transcription factor 4)
- gspt1l (G1 to S phase transition 1, like)
- ttk (ttk protein kinase)
- sae1 (SUMO1 activating enzyme subunit 1)
- pnn (pinin, desmosome associated protein)
- kif11 (kinesin family member 11)
- smyd5 (SMYD family member 5)
